Mouse Motor Cortex-cluster-Layer 6 Glutamatergic Neuron, Intratelencephalon-Projecting 2
Mus musculus, Enrichr library Azimuth 2023

Set type: marker genes of a cell type
Resource: https://azimuth.hubmapconsortium.org/

Genes (9):
Ca12, Cdh9, Chrm2, Cplx2, Dcc, Nr4a2, Oprk1, Pcdh7, Smoc2
